# glutamate-5-semialdehyde dehydrogenase (NADP+) activity

Organism: Xenopus tropicalis
Source: Gene Ontology annotations
Aspect: molecular function
Evidence codes: IBA biological aspect of ancestor; IEA electronic annotation

Catalysis of the reaction: L-glutamate 5-semialdehyde + NADP+ + phosphate = L-glutamyl 5-phosphate + H+ + NADPH.

Genes annotated directly (1):
- aldh18a1 (aldehyde dehydrogenase 18 family member A1): enables, IEA; IBA

Identifier: GO:0004350
Synonyms: glutamate-phosphate reductase activity; glutamylphosphate reductase activity
Parent terms: is a oxidoreductase activity, acting on the aldehyde or oxo group of donors, NAD or NADP as acceptor
